Vacuolar Myopathy
Homo sapiens, Harmonizome dataset DisGeNET Gene-Disease Associations

Link: https://www.disgenet.org/browser/0/1/0/C2931230
Set type: disease
Association: gene-disease associations curated from genetic association studies
Measurement: genetic association by data aggregation from genome-wide association and other genetic association studies

Genes (16):
- CASQ1 (calsequestrin 1)
- DES (desmin)
- PIK3R4 (phosphoinositide-3-kinase regulatory subunit 4)
- TRIM32 (tripartite motif containing 32)
- CLN3 (CLN3 lysosomal/endosomal transmembrane protein, battenin)
- PYGM (glycogen phosphorylase, muscle associated)
- HSPB8 (heat shock protein family B (small) member 8)
- DNAJB6 (DnaJ heat shock protein family (Hsp40) member B6)
- VCP (valosin containing protein)
- LAMP2 (lysosome associated membrane protein 2)
- ATG7 (autophagy related 7)
- GNE (glucosamine (UDP-N-acetyl)-2-epimerase/N-acetylmannosamine kinase)
- SQSTM1 (sequestosome 1)
- VMA21 (vacuolar ATPase assembly factor VMA21)
- VPS33B (VPS33B late endosome and lysosome associated)
- ACTA1 (actin alpha 1, skeletal muscle)
